# Absent or minimally ossified vertebral bodies

Organism: Homo sapiens
Source: DisGeNET, all sources
Class: Finding

Score 0.1 to 0.3 (9):
- SLC26A2 (solute carrier family 26 member 2)
- FLNB (filamin B)
- LBR (lamin B receptor)
- DYNC2I1 (dynein 2 intermediate chain 1)
- WDR35 (WD repeat domain 35)
- IFT80 (intraflagellar transport 80)
- DYNC2H1 (dynein cytoplasmic 2 heavy chain 1)
- DYNC2I2 (dynein 2 intermediate chain 2)
- BMPER (BMP binding endothelial regulator)

UMLS: C1832983
